Organism: Homo sapiens
Source: miEAA, NPInter precursor

microRNAs (1):
- hsa-mir-1303

microRNA set: HYLS1
